# histone H4 deacetylation (GO:0070933)

Organism: Drosophila melanogaster
Source: FlyEnrichr library GO Biological Process GeneRIF
Set type: genes linked to the term through PubMed papers that mention both

Genes (19):
- Kdm5 (Lysine demethylase 5)
- HDAC1 (Histone deacetylase 1)
- gro (groucho)
- Kdm4A (Lysine demethylase 4A)
- Bin1 (Bicoid interacting protein 1)
- Kr (Kruppel)
- asf1 (anti-silencing factor 1)
- CBP (sarcoplasmic calcium-binding protein)
- HDAC3 (Histone deacetylase 3)
- Sin3A (Sin3A)
- trx (trithorax)
- Lsd-1 (Lipid storage droplet-1)
- Pc (Polycomb)
- Pi3K92E (Phosphatidylinositol 3-kinase 92E)
- Jra (Jun-related antigen)
- Nap1 (Nucleosome assembly protein 1)
- 192347
- ttk (tramtrack)
- N (Notch)
